Organism: Homo sapiens
Source: Enrichr library Orphanet Augmented 2021
Set type: genes associated with a disease
Resource: http://www.orphadata.org/

Genes (104):
ABCE1, AEN, AFG2B, AFG3L2, ALKBH8, ATP5F1B, BBS10, BCS1L, BYSL, C1QBP, CCDC43, CCT7, CCT8, CDC23, DARS2, DDX23, DDX31, DHX15, DHX16, DHX9, DLAT, DNAAF2, DPH2, EIF3B, ELAC2,
ELP1, ENTR1, FASTKD3, FIGNL1, FTSJ3, GAPDHS, GCN1, GEMIN5, GFM2, HARS2, HSPA9, IARS1, IARS2, IMMT, IMPDH2, INTS13, INTS14, INTS2, IPO4, KANSL2, LARS2, LRPPRC, MARS1, MARS2, MRPL39,
MRPS27, MRPS9, MTERF3, MTNAP1, NARS2, NDC1, NEMP1, NIF3L1, NOAZFP, NOL11, NSUN2, NUP133, NUP205, OTUD6B, PDCD11, PDCD2L, PIK3R4, POLG, POLG2, POLR1B, POLR1E, POLR2B, PRMT5, PRPS1, RABGGTB,
RANBP6, RDH14, REXO4, RINT1, RPL4, RRM2B, RRN3, RRP1B, RRS1, RSAD1, RTN4IP1, SLC25A4, SMG8, SRSF1, TAF5, TBCE, TRMT61B, TRUB1, TSR1, TWNK, TXLNG, URB2, WDCP, WDR5, WDR75,
XPO4, YARS2, ZNF146, ZNF263

Set: Autosomal dominant progressive external ophthalmoplegia ORPHA:254892
